Organism: Caenorhabditis elegans
Source: WormEnrichr library GO Biological Process AutoRIF Predicted zscore
Set type: genes predicted for the term from their co-expression with genes already linked to it

Genes (200):
abts-3 acy-1 acy-3 aex-3 agr-1 apl-1 asd-2 atgp-1 B0198.3 bam-2 bug-1 C02B10.3 C11E4.6 C26D10.6 C29H12.6 C35E7.4 cca-1 ccb-1 cdk-14 cest-19 cfi-1 che-12 che-3 cla-1 clc-6
clip-1 cpna-5 ctbp-1 daf-19 ddr-2 deb-1 dep-1 DH11.5 dlk-1 dsh-1 dyc-1 dys-1 efn-2 egl-15 egl-2 egl-30 egl-44 exc-5 exc-7 F07A5.4 F10E7.9 F10G8.8 F11D5.1 F14B8.5 F25F8.1
F26F12.3 F28E10.1 F32B5.7 F33G12.6 F42C5.9 F43B10.1 F54E4.3 F57A8.1 feh-1 fln-2 fmil-1 frm-3 gar-2 gar-3 gbb-1 gfrl-1 gid-2 H01G02.3 H10E21.5 hif-1 hlb-1 hlh-30 inx-1 inx-5 jac-1
jip-1 jmjd-3.1 jnk-1 jph-1 K05F1.6 K09F5.6 kin-2 kin-29 klc-2 ldb-1 lev-10 lgc-39 lgc-55 lim-9 lin-14 lin-2 lin-59 ltd-1 M117.1 madd-2 magu-2 mapk-15 marc-5 max-1 mig-39
mpz-1 nep-21 nhr-1 nhr-3 nhr-40 nlg-1 nlr-1 nrx-1 pat-2 pef-1 pitp-1 plc-1 plx-2 ptp-1 ptp-3 ptr-5 qui-1 rbf-1 rga-5 rgs-6 rhgf-1 rig-1 rig-3 rpm-1 rpy-1
rrc-1 rsbp-1 sad-1 sem-4 set-30 shn-1 sipa-1 slo-1 sma-9 snf-11 sol-1 sorb-1 spc-1 spv-1 stn-1 sup-12 sup-37 svop-1 syd-1 syg-1 syg-2 T12A7.2 T13H5.1 T14B1.1 T23F2.2
T28D6.4 tag-180 tag-278 tax-6 tmc-2 tns-1 tom-1 tpa-1 ttbk-7 uig-1 unc-1 unc-10 unc-103 unc-104 unc-112 unc-115 unc-13 unc-14 unc-2 unc-36 unc-41 unc-43 unc-44 unc-49 unc-53
unc-6 unc-68 unc-70 unc-73 unc-79 unc-80 unc-82 unc-83 unc-9 unc-96 vab-3 W03G11.4 W05F2.4 W06H8.6 wdr-62 wrk-1 Y64G10A.7 Y67D8C.9 Y73F8A.5 Y97E10AR.1 zag-1 ZC190.4 zfh-2 ZK265.7 ZK287.1

Gene list: action potential (GO:0001508)
